Compounds and their targets, DGIdb
Organism: Homo sapiens

CLORGYLINE HYDROCHLORIDE: HPGD (DTC); NFE2L2 (DTC); KCNH2 (DTC)
ONONETIN: HPGD (DTC); TARDBP (DTC); CYP3A4 (DTC)
DEMETHYLENCECALIN: HPGD (DTC); TDP1 (DTC)
MECYSTEINE HYDROCHLORIDE: HPGD (DTC); VDR (DTC); MAPT (DTC)
COMPOUND 3 [PMID: 21650226]: HPGD (inhibitor; GuideToPharmacology)
HF-0220: HPGDS (TTD)
PRAZIQUANTEL: HPGDS (TTD); CYP2C19 (PharmGKB)
HF0220: HPGDS (TdgClinicalTrial)
4-(BENZHYDRYLOXY)-1-[3-(1H-TETRAAZOL-5-YL)PROPYL]PIPERIDINE: HPGDS (inhibitor; DTC, GuideToPharmacology)
TFC007: HPGDS (inhibitor; GuideToPharmacology)
BENTIROMIDE: HPN (TEND, TdgClinicalTrial)
N-Methyl-D-aspartic acid: HPN (TTD)
AC1LFXA6: HPN (TTD)
AMOPYROQUINE: HPSE (DTC)
AMODIAQUINE HYDROCHLORIDE: HPSE (DTC); ALB (DTC)
PIXATIMOD: HPSE (inhibitor; GuideToPharmacology, TTD, TdgClinicalTrial)
ETX-9101: HR (TTD)
LCB-2183: HR (TTD)
LEVOMEQUITAZINE: HR (TTD)
Votucalis ophthalmic: HR (TTD)
REPIRINAST: HR (TTD)
ETS-6218: HR (TTD)
HISTAMINE PHOSPHATE: HR (TTD); HRH1 (agonist; ChEMBL)
WM-8014: HRAS (JAX-CKB)
PI-273: HRAS (JAX-CKB)
SR9009: HRAS (JAX-CKB); NR1D1 (agonist; GuideToPharmacology); NR1D2 (agonist; GuideToPharmacology)
NS1: HRAS (JAX-CKB); NRAS (JAX-CKB)
Pz-1: HRAS (JAX-CKB); RET (JAX-CKB)
FTI-277: HRAS (JAX-CKB); VDR (DTC)
VIRAL VECTOR: HRAS (NCI); EPCAM (NCI)
ISIS-2503: HRAS (TdgClinicalTrial)
PELAREOREP: HRAS (TdgClinicalTrial); NRAS (TdgClinicalTrial); KRAS (inhibitor; CancerCommons)
ISIS 2503: HRAS (antisense oligonucleotide; TALC)
4-(2-BENZYLPHENOXY)PIPERIDINE: HRH1 (DTC)
PEMIROLAST: HRH1 (TEND, TTD, TdgClinicalTrial)
ACEPROMETAZINE: HRH1 (TEND, TTD, TdgClinicalTrial)
BROMODIPHENHYDRAMINE: HRH1 (TEND, TTD, TdgClinicalTrial)
CHLOPHEDIANOL: HRH1 (TEND, TTD, TdgClinicalTrial)
TRIMEPRAZINE: HRH1 (TEND, TTD, TdgClinicalTrial)
EMEDASTINE: HRH1 (TEND, TTD, TdgClinicalTrial)
